Organism: Homo sapiens
Source: TISSUES (Jensen lab), knowledge channel; confidence from 1 to 5
Aspect: BrendaTissueOBO

Genes annotated directly (2):
- CRYAB (crystallin alpha B): confidence 4, UniProtKB-RC
- HSPB1 (heat shock protein family B (small) member 1): confidence 4, UniProtKB-RC

Term: thorax muscle
Identifier: BTO:0000508
Parent terms: is a skeletal muscle; part of thorax
Child terms with annotated genes: pectoral muscle (2)
